ALG9
Homo sapiens, miEAA, miRTarBase mature

microRNAs (104):
hsa-miR-1247-3p, hsa-miR-1292-3p, hsa-miR-130b-5p, hsa-miR-142-5p, hsa-miR-145-5p, hsa-miR-1911-3p, hsa-miR-23a-5p, hsa-miR-23b-5p, hsa-miR-26b-5p, hsa-miR-27a-3p, hsa-miR-27b-3p, hsa-miR-302f, hsa-miR-30a-5p, hsa-miR-30b-5p, hsa-miR-30c-5p, hsa-miR-30d-5p, hsa-miR-30e-5p, hsa-miR-3121-3p, hsa-miR-3160-3p, hsa-miR-3185, hsa-miR-338-3p, hsa-miR-3606-3p, hsa-miR-3611, hsa-miR-376a-5p, hsa-miR-377-5p,
hsa-miR-379-3p, hsa-miR-380-3p, hsa-miR-411-3p, hsa-miR-4252, hsa-miR-4257, hsa-miR-4266, hsa-miR-4267, hsa-miR-431-3p, hsa-miR-4318, hsa-miR-4487, hsa-miR-4495, hsa-miR-4512, hsa-miR-4524a-3p, hsa-miR-4530, hsa-miR-455-3p, hsa-miR-4649-5p, hsa-miR-4693-5p, hsa-miR-4695-5p, hsa-miR-4722-5p, hsa-miR-4766-5p, hsa-miR-4768-3p, hsa-miR-4772-5p, hsa-miR-4773, hsa-miR-4779, hsa-miR-4793-3p,
hsa-miR-4793-5p, hsa-miR-508-5p, hsa-miR-513a-3p, hsa-miR-513a-5p, hsa-miR-513c-3p, hsa-miR-5195-3p, hsa-miR-5196-3p, hsa-miR-548a-5p, hsa-miR-548ab, hsa-miR-548ad-5p, hsa-miR-548ae-5p, hsa-miR-548ak, hsa-miR-548am-5p, hsa-miR-548ap-5p, hsa-miR-548aq-5p, hsa-miR-548ar-5p, hsa-miR-548as-5p, hsa-miR-548au-5p, hsa-miR-548av-5p, hsa-miR-548ay-5p, hsa-miR-548b-5p, hsa-miR-548bb-5p, hsa-miR-548c-5p, hsa-miR-548d-5p, hsa-miR-548h-5p,
hsa-miR-548i, hsa-miR-548j-5p, hsa-miR-548k, hsa-miR-548l, hsa-miR-548o-5p, hsa-miR-548w, hsa-miR-548y, hsa-miR-558, hsa-miR-5588-3p, hsa-miR-559, hsa-miR-5590-3p, hsa-miR-6070, hsa-miR-6086, hsa-miR-6165, hsa-miR-624-3p, hsa-miR-6499-3p, hsa-miR-6516-5p, hsa-miR-6729-5p, hsa-miR-6746-5p, hsa-miR-6753-5p, hsa-miR-7-5p, hsa-miR-7160-5p, hsa-miR-7162-3p, hsa-miR-766-3p, hsa-miR-7703,
hsa-miR-7977, hsa-miR-8054, hsa-miR-873-5p, hsa-miR-892a
